Organism: Homo sapiens
Source: Probes & Drugs

Targets (14):
- ALDH1A1 (aldehyde dehydrogenase 1 family member A1): biochemical pActivity 5.1
- BLM (BLM RecQ like helicase): biochemical pActivity 5.1
- FBXO3 (F-box protein 3): biochemical pActivity 5.2
- FFP: biochemical pActivity 5.2
- KDM4E (lysine demethylase 4E): biochemical pActivity 5.55
- KMT2A (lysine methyltransferase 2A): biochemical pActivity 4.6
- L3MBTL1 (L3MBTL histone methyl-lysine binding protein 1): biochemical pActivity 4.6
- MAPT (microtubule associated protein tau): biochemical pActivity 4.95
- MCL1 (MCL1 apoptosis regulator, BCL2 family member): biochemical pActivity 5.13; cellular pActivity 5.31
- MEN1 (menin 1): biochemical pActivity 4.6
- POLB (DNA polymerase beta): biochemical pActivity 6.8
- RECQL (RecQ like helicase): biochemical pActivity 4.55
- REP: biochemical pActivity 5.2
- TDP1 (tyrosyl-DNA phosphodiesterase 1): biochemical pActivity 5.45

Compound: THIOGUANOSINE
